Organism: Homo sapiens
Source: Enrichr library Cancer Cell Line Encyclopedia
Set type: genes highly expressed in a cancer cell line relative to other lines
Resource: https://portals.broadinstitute.org/ccle/home

Genes (139):
LRRC4B, TUBA3C, HMGXB4, DCTN6, TNNC1, H4C1, EGFLAM, CXCL14, GALNT16, ZXDB, RPL10L, DRC11, C1QTNF2, ZNF404, CLPTM1L, NRXN2, FES, H4C8, LINC01711, KCNH3, HSD17B3, MAGEA1, MYL2, TCEAL2, H1-1,
ACADL, ADGRB2, HAPLN1, C5orf46, CCDC62, H2BC7, TNNT2, ELFN1, JPH3, C1QTNF12, EZHIP, KMT2E-AS1, NOX4, GAS6-DT, NF2, TCP11L1, OR4N4, QRFPR, PCLO, ZNF283, ILDR2, ARC, DNAJB5, GP6, TLR4,
RECQL4, LOC730098, MGC2889, PHF2P1, TTYH1, LOC144571, DHRS2, CADM3, LOC727924, NXPH2, SLC6A16, ANXA10, SHOC1, LOC100130992, BPIFB4, LOC100505715, H2BC10, DRD1, CHD4, SUN3, LOC100131138, OSBPL10, DCHS2, TTC28-AS1, LOC284751,
LRRC20, AURKC, PICSAR, ANO2, VTI1B, TEF, TIAM2, LOC148189, FOXS1, CFAP95, EXTL3, PARD6G, LEPROTL1, ADAM32, CEP192, ZNF662, LRRC4C, C1QL1, DCAF12L1, ARHGAP28, LOC151760, LOC441601, JPH4, MAGEB2, MAGEA11,
NLRP5, CAPSL, CALN1, CSDC2, CARD18, LOC100506895, TXNRD2, CCL26, KRT75, TAFA5, PCDHB8, GUCY1A2, NAIF1, FLJ41484, LINC00862, LOC283547, LOC285548, ABCB9, LOC643650, H3C1, EDIL3, LOC100505727, CFAP58, DCAF12L2, KIAA1210,
GLI2, LOC90499, MAGEA8, NPFFR2, LOC442028, BMP5, LRRN1, EDN2, LINC00470, NUDT10, LOC100507278, LOC100128840, LOC643072, LCAT

Gene set: U2OS BONE
